RP11-69E11.8
Homo sapiens, miEAA, NPInter mature

microRNAs (11):
- hsa-miR-378a-5p
- hsa-miR-378b
- hsa-miR-378c
- hsa-miR-378d
- hsa-miR-378e
- hsa-miR-378f
- hsa-miR-378h
- hsa-miR-378i
- hsa-miR-422a
- hsa-miR-490-3p
- hsa-miR-491-3p
